# protein transport

Organism: Nakaseomyces glabratus CBS 138
Source: Gene Ontology annotations
Aspect: biological process
Evidence codes: IEA electronic annotation

The directed movement of proteins into, out of or within a cell, or between cells, by means of some agent such as a transporter or pore.

Genes annotated directly: acts upstream of or within, IEA (16):
- APL2 (Apl2p)
- CAGL0H03927g
- CAGL0G09174g
- APS1 (Aps1p)
- CAGL0H05731g
- CAGL0D03388g
- CAGL0B03245g
- CAGL0G04103g
- CAGL0M11104g
- CAGL0H04961g
- CAGL0F04389g
- CAGL0I06072g
- GDI1 (Gdi1p)
- CAGL0H01859g
- CAGL0J08118g
- CAGL0I07271g

Further genes annotated to more specific terms (97):
- CAGL0A00781g
- CAGL0A01848g
- CAGL0A02629g
- CAGL0A03718g
- CAGL0A04191g
- CAGL0B02189g
- CAGL0C01353g
- CAGL0C04719g
- CAGL0C05203g
- CAGL0D00704g
- CAGL0D00924g
- CAGL0D01078g
- CAGL0D01914g
- CAGL0D03938g
- CAGL0D04246g
- CAGL0E04422g
- CAGL0E05896g
- CAGL0E06160g
- CAGL0E06226g
- CAGL0F00671g
- CAGL0F01111g
- CAGL0F04653g
- CAGL0F07051g
- CAGL0F08393g
- CAGL0G01144g
- CAGL0G01430g
- CAGL0G03443g
- CAGL0G04807g
- CAGL0G08063g
- CAGL0G08932g
- CAGL0G09911g
- CAGL0H00242g
- CAGL0H01265g
- CAGL0H05181g
- CAGL0H07777g
- CAGL0H07821g
- CAGL0H07909g
- CAGL0H08932g
- CAGL0I01782g
- CAGL0I03102g
- CAGL0I03718g
- CAGL0I05098g
- CAGL0I05720g
- CAGL0I06402g
- CAGL0I07029g
- CAGL0I08569g
- CAGL0I08833g
- CAGL0I09218g
- CAGL0J04488g
- CAGL0J04994g
- CAGL0J06776g
- CAGL0J08998g
- CAGL0J11440g
- CAGL0K00539g
- CAGL0K01067g
- CAGL0K02761g
- CAGL0K03223g
- CAGL0K05225g
- CAGL0K06501g
- CAGL0K09592g
- CAGL0K10076g
- CAGL0K11088g
- CAGL0L00561g
- CAGL0L02145g
- CAGL0L04356g
- CAGL0L09020g
- CAGL0L10472g
- CAGL0L10604g
- CAGL0L12694g
- CAGL0M00506g
- CAGL0M01496g
- CAGL0M02189g
- CAGL0M03531g
- CAGL0M05027g
- CAGL0M07898g
- CAGL0M13255g
- DID4 (ESCRT-III subunit protein DID4)
- PEP12 (SNAP receptor PEP12)
- PEX1 (AAA family ATPase peroxin 1)
- PEX10 (ubiquitin-protein ligase peroxin 10)
- PEX12 (ubiquitin-protein ligase peroxin 12)
- PEX14 (Pex14p)
- PEX15 (Pex15p)
- PEX19 (Pex19p)
- PEX2 (ubiquitin-protein ligase peroxin 2)
- PEX22 (ubiquitin-protein transferase activating protein PEX22)
- PEX25
- PEX3 (Pex3p)
- PEX4 (E2 ubiquitin-protein ligase peroxin 4)
- PEX5 (Pex5p)
- PEX5B (tetratricopeptide repeat protein)
- PEX6 (AAA family ATPase peroxin 6)
- PEX7 (Pex7p)
- RSP5 (NEDD4 family E3 ubiquitin-protein ligase)
- SNF7 (ESCRT-III subunit protein SNF7)
- VPS24 (ESCRT-III subunit protein VPS24)
- VPS27 (ESCRT-0 subunit protein VPS27)

Identifier: GO:0015031
Parent terms: is a transport; is a intracellular protein localization; is a establishment of protein localization
Child terms with annotated genes: intracellular protein transport (103); Golgi to plasma membrane protein transport (3); protein transmembrane transport (14); microtubule-based protein transport (3); protein transport to mating projection actin fusion focus (1)
